Organism: Saccharomyces cerevisiae
Source: YeastEnrichr library GO Cellular Component 2018
Set type: genes annotated to a Gene Ontology cellular component

Genes (31):
- CBF2 (Cbf2p)
- ESP1 (separase)
- KAR3 (Kar3p)
- BIK1 (Bik1p)
- SHS1 (septin SHS1)
- CDC11 (septin CDC11)
- SPR3 (septin SPR3)
- KIP2 (Kip2p)
- CLB2 (B-type cyclin CLB2)
- SMY1 (Smy1p)
- KIP3 (tubulin-dependent ATPase KIP3)
- SLK19 (Slk19p)
- CIN8 (kinesin motor protein CIN8)
- CIK1 (Cik1p)
- SPR28 (septin SPR28)
- TUB4 (gamma-tubulin)
- PDS1 (securin)
- CDC3 (septin CDC3)
- IRC15 (Irc15p)
- ASE1 (Ase1p)
- BIM1 (microtubule-binding protein BIM1)
- KIP1 (Kip1p)
- MHP1 (Mhp1p)
- TUB3 (alpha-tubulin TUB3)
- SHE1 (She1p)
- BIR1 (survivin)
- IPL1 (aurora kinase)
- CDC12 (septin CDC12)
- TUB1 (alpha-tubulin TUB1)
- CDC10 (septin CDC10)
- TUB2 (beta-tubulin)

Gene list: microtubule cytoskeleton (GO:0015630)
